Compounds and their targets, DrugCentral
Organism: Human immunodeficiency virus 1

stavudine: Reverse transcriptase (reverse transcriptas; pIC50 7.22; enzyme)
stavudine: Reverse transcriptase/RNaseH (pol; inhibitor; mechanism of action; pEC50 7.3; enzyme)
sulfamethoxazole: Pol polyprotein (pol; pKi 8; enzyme)
suramin: Reverse transcriptase/RNaseH (pol; pIC50 5.03; enzyme)
tenofovir: Reverse transcriptase (reverse transcriptas; pIC50 6.42; enzyme)
tenofovir disoproxil: Reverse transcriptase/RNaseH (pol; inhibitor; mechanism of action; enzyme)
thiabendazole: Reverse transcriptase/RNaseH (pol; pIC50 4.84; enzyme)
tipranavir: Pol polyprotein (pol; inhibitor; mechanism of action; pIC50 7.52; enzyme)
zalcitabine: Reverse transcriptase/RNaseH (pol; inhibitor; mechanism of action; pKi 7.29; enzyme)
zidovudine: Pol polyprotein (pol; pIC50 8.22; enzyme)
zidovudine: Reverse transcriptase (reverse transcriptas; pIC50 4.74; enzyme)
zidovudine: Reverse transcriptase protein (reverse transcriptase; pIC50 5.44; unclassified)
zidovudine: Reverse transcriptase/RNaseH (pol; inhibitor; mechanism of action; pIC50 8.52; enzyme)
zidovudine: Reverse transcriptase/RNaseH (pol; pIC50 6.11; enzyme)
